# Macrocytosis MP:0000248

Organism: Mus musculus
Source: Enrichr library MGI Mammalian Phenotype Level 4 2024
Set type: genes associated with a phenotype
Resource: http://www.informatics.jax.org/

Genes (19):
- Cldn12 (claudin 12)
- Scarb1 (scavenger receptor class B, member 1)
- Tpi1 (triosephosphate isomerase 1)
- Son (Son DNA binding protein)
- Kcnn4 (potassium intermediate/small conductance calcium-activated channel, subfamily N, member 4)
- Exoc6 (exocyst complex component 6)
- Cdk5rap2 (CDK5 regulatory subunit associated protein 2)
- Spta1 (spectrin alpha, erythrocytic 1)
- Blm (Bloom syndrome, RecQ like helicase)
- Bpgm (2,3-bisphosphoglycerate mutase)
- Prkag1 (protein kinase, AMP-activated, gamma 1 non-catalytic subunit)
- Kit (Kit proto-oncogene receptor tyrosine kinase)
- Polg (polymerase (DNA directed), gamma)
- Tspan33 (tetraspanin 33)
- Smc6 (structural maintenance of chromosomes 6)
- Myb (Myb proto-oncogene, transcription factor)
- E2f4 (E2F transcription factor 4)
- Myo1c (myosin IC)
- Lig1 (ligase I, DNA, ATP-dependent)
